microRNA set: INCENP
Species: Homo sapiens
Database: miEAA, NPInter mature

microRNAs (14):
- hsa-miR-4327
- hsa-miR-30b-3p
- hsa-miR-607
- hsa-miR-200a-3p
- hsa-miR-423-3p
- hsa-miR-628-3p
- hsa-miR-3074-3p
- hsa-miR-802
- hsa-miR-3184-5p
- hsa-miR-30c-1-3p
- hsa-miR-141-3p
- hsa-miR-30e-3p
- hsa-miR-30d-3p
- hsa-miR-30a-3p
